# 16597596-TableS1-3

Organism: Homo sapiens
Source: Harmonizome dataset GeneSigDB Published Gene Signatures
Set type: PubMedID
Association: gene-PubMedID associations by PubMedID of publication reporting gene signature
Measurement: association by data aggregation

Genes (43):
- POP5 (POP5 ribonuclease P/MRP subunit)
- UBE3B (ubiquitin protein ligase E3B)
- GART (phosphoribosylglycinamide formyltransferase, phosphoribosylglycinamide synthetase, phosphoribosylaminoimidazole synthetase)
- SMAD3 (SMAD family member 3)
- IRF4 (interferon regulatory factor 4)
- ZFTRAF1 (zinc finger TRAF-type and ring finger containing 1)
- SH2B3 (SH2B adaptor protein 3)
- RABEPK (Rab9 effector protein with kelch motifs)
- G3BP1 (G3BP stress granule assembly factor 1)
- TMED10 (transmembrane p24 trafficking protein 10)
- MRPL40 (mitochondrial ribosomal protein L40)
- NPC1 (NPC intracellular cholesterol transporter 1)
- COMMD4 (COMM domain containing 4)
- RNF167 (ring finger protein 167)
- BDH1 (3-hydroxybutyrate dehydrogenase 1)
- PREP (prolyl endopeptidase)
- TRAPPC12 (trafficking protein particle complex subunit 12)
- UBTF (upstream binding transcription factor)
- ALG8 (ALG8 alpha-1,3-glucosyltransferase)
- BCS1L (BCS1 ubiquinol-cytochrome c reductase complex chaperone)
- MRPS11 (mitochondrial ribosomal protein S11)
- SP100 (SP100 nuclear body protein)
- PTPRE (protein tyrosine phosphatase receptor type E)
- CYB561D2 (cytochrome b561 family member D2)
- PCYT2 (phosphate cytidylyltransferase 2, ethanolamine)
- SCAP (SREBF chaperone)
- INSIG1 (insulin induced gene 1)
- ACD (ACD shelterin complex subunit and telomerase recruitment factor)
- PPP1R16B (protein phosphatase 1 regulatory subunit 16B)
- DYNLL1 (dynein light chain LC8-type 1)
- UROS (uroporphyrinogen III synthase)
- PIGF (phosphatidylinositol glycan anchor biosynthesis class F)
- SERPINF1 (serpin family F member 1)
- DHRS3 (dehydrogenase/reductase 3)
- COPS7A (COP9 signalosome subunit 7A)
- MALT1 (MALT1 paracaspase)
- TAB2 (TGF-beta activated kinase 1 (MAP3K7) binding protein 2)
- RAB9A (RAB9A, member RAS oncogene family)
- LILRA4 (leukocyte immunoglobulin like receptor A4)
- IL10RA (interleukin 10 receptor subunit alpha)
- SDS (serine dehydratase)
- BCAT2 (branched chain amino acid transaminase 2)
- HERPUD1 (homocysteine inducible ER protein with ubiquitin like domain 1)

Study: PMID:16597596
Link: http://genesigdb.org/genesigdb/signaturedetail.jsp?signatureId=16597596-TableS1-3
